Set: regulation of MAP kinase activity (GO:0043405)
Species: Caenorhabditis elegans
Database: WormEnrichr library GO Biological Process AutoRIF Predicted zscore
Set type: genes predicted for the term from their co-expression with genes already linked to it

Genes (200):
hif-1, nfki-1, max-1, lin-59, tom-1, frm-7, nhr-88, bam-2, syg-1, gpa-7, daf-5, hlh-30, unc-80, pitp-1, bug-1, nep-26, egl-44, qui-1, mig-39, zag-1, tax-6, dyn-1, ctbp-1, unc-41, ckr-2,
gpcp-1, exc-7, nhr-1, cest-19, spc-1, H10E21.5, jac-1, unc-36, gar-2, plc-1, pde-1, unc-77, C29H12.6, jip-1, egl-10, F57A8.1, sem-4, F21D12.3, C35E7.4, klp-4, unc-9, pde-3, egl-8, rpm-1, ptl-1,
unc-44, W03G11.4, mef-2, zfh-2, clip-1, F28C1.3, aex-3, F10E7.9, T28D6.4, F21C10.3, mig-38, acy-1, ncx-4, F54E4.3, nhr-40, dop-5, unc-70, aat-5, cdka-1, exc-5, marc-5, unc-79, dmsr-1, unc-14, M02E1.1,
unc-103, olrn-1, unc-83, nlg-1, M03C11.1, ptp-1, unc-18, mpz-1, Y54G2A.26, nlr-1, miz-1, zfp-1, nep-11, pef-1, rpy-1, pac-1, ptp-3, madd-2, pkc-1, unc-53, shn-1, T12A7.2, nhr-3, daf-19, ilcr-1,
dgk-3, dep-1, sma-9, plx-2, mfsd-6, seb-3, lgc-39, C34F6.10, egl-2, mapk-15, unc-1, unc-43, sad-1, nrx-1, shl-1, K02A6.3, trp-2, egl-30, grk-1, dyc-1, pdfr-1, zoo-1, F32B5.7, nep-21, rgs-6,
egl-19, K09F5.6, lev-10, kin-1, C11E4.6, dgk-1, Y97E10AR.1, ccb-1, unc-64, abts-3, hda-4, dlk-1, cfi-1, T13H5.1, unc-7, twk-2, kin-29, tag-180, B0198.3, unc-2, ldb-1, unc-10, inx-1, nca-2, syd-1,
vhp-1, fmil-1, gfrl-1, Y43F8C.3, ZK265.7, unc-104, che-3, jnk-1, klc-2, unc-49, sup-37, trk-1, wdfy-3, cla-1, spv-1, camt-1, R05G6.10, cpna-5, frm-3, unc-16, atgp-1, dgk-5, fln-2, lin-2, sipa-1,
F33G12.6, unc-73, ZC581.9, rig-3, unc-13, jph-1, DH11.5, F26F12.3, ZK287.1, rbf-1, F28E10.1, dip-2, R04E5.8, ckk-1, gbb-1, rig-1, W06H8.6, Y64G10A.7, che-12, slo-1, tpa-1, ida-1, lin-14, K05F1.6, pde-4
